Compound: WAY-310822
Species: Homo sapiens
Database: Probes & Drugs

Targets (5):
- HPGD (15-hydroxyprostaglandin dehydrogenase): biochemical pActivity 4.5
- RORC (RAR related orphan receptor C): biochemical pActivity 5.2
- KDM4E (lysine demethylase 4E): biochemical pActivity 5.05
- ALDH1A1 (aldehyde dehydrogenase 1 family member A1): biochemical pActivity 4.4
- MAPT (microtubule associated protein tau): biochemical pActivity 4.35
